uridine catabolic process
Arabidopsis thaliana, Gene Ontology annotations

The chemical reactions and pathways resulting in the breakdown of uridine, uracil riboside, a ribonucleoside very widely distributed but occurring almost entirely as phosphoric esters in ribonucleotides and ribonucleic acids.

Identifier: GO:0006218
Synonyms: uridine breakdown; uridine catabolism; uridine degradation
Parent terms: is a uridine metabolic process; is a pyrimidine ribonucleoside catabolic process
Aspect: biological process
Evidence codes: IBA biological aspect of ancestor; IMP mutant phenotype

Genes annotated directly (1):
- URH1 (uridine-ribohydrolase 1): acts upstream of or within, IMP PMID:19293370 | involved in, IBA
